Organism: Mus musculus
Source: DIANA-TarBase v9

Targets supported by HITS-CLIP (1):
Prrc2c

microRNA: mmu-miR-7682-5p
